Organism: Mus musculus
Source: miEAA, miRPathDB GO Biological process mature

microRNAs (2):
- mmu-miR-142a-5p
- mmu-miR-186-5p

microRNA set: positive regulation of mitotic cell cycle
